Organism: Mus musculus
Source: Gene Ontology annotations
Aspect: biological process
Evidence codes: IMP mutant phenotype

Genes annotated directly (1):
- Nfatc3 (nuclear factor of activated T cells, cytoplasmic, calcineurin dependent 3): involved in, IMP PMID:17579027

GO term: DN4 thymocyte differentiation
The process in which a relatively unspecialized cell acquires the specialized features of a DN4 thymocyte. A DN4 thymocyte is a CD4-,CD8- thymocyte that is also CD44-,CD25-.
Identifier: GO:1904157
Parent terms: is a T cell differentiation in thymus
